Organism: Mus musculus
Source: Gene Ontology annotations
Aspect: biological process
Further genes annotated only to more specific terms: 1767
Evidence codes: IBA biological aspect of ancestor; IDA direct assay; IEA electronic annotation; IEP expression pattern; IMP mutant phenotype; IPI physical interaction; ISA sequence alignment; ISO sequence orthology; ISS sequence or structural similarity; TAS traceable author statement

Genes annotated directly (66):
- Acvr1b (activin A receptor, type 1B): acts upstream of or within, TAS PMID:9512518
- Adgrg6 (adhesion G protein-coupled receptor G6): involved in, IEA; ISS
- Artn (artemin): acts upstream of or within, ISO PMID:9883723
- Btla (B and T lymphocyte associated): acts upstream of or within, IDA (occurs in T cell) PMID:15568026
- Cd22 (CD22 antigen): acts upstream of or within, TAS PMID:11606382
- Cd24a (CD24a antigen): acts upstream of or within, IDA (occurs in CNS neuron (sensu Vertebrata)) PMID:7613634; IDA (occurs in B cell) PMID:8117278; IDA (occurs in monocyte) PMID:9177270
- Cd36 (CD36 molecule): involved in, IDA PMID:20978343
- Cd3e (CD3 antigen, epsilon polypeptide): acts upstream of or within, IDA (occurs in T cell; occurs in thymus) PMID:7630421; IDA (occurs in T cell) PMID:8943715 | involved in, IEA; IBA
- Cd3g (CD3 antigen, gamma polypeptide): involved in, IEA; ISS; IBA; ISO
- Cd4 (CD4 antigen): acts upstream of or within, IDA (occurs in T cell) PMID:9208839 | involved in, IDA PMID:2784195
- Cd8a (CD8 subunit alpha): acts upstream of or within, IDA (occurs in T cell) PMID:9208839 | involved in, IEA
- Clcf1 (cardiotrophin-like cytokine factor 1): acts upstream of or within, IDA PMID:10500198
- Clec1b (C-type lectin domain family 1, member b): acts upstream of or within, TAS PMID:10671229 | involved in, IEA
- Col4a3 (collagen, type IV, alpha 3): involved in, IDA PMID:12842087
- Cysltr1 (cysteinyl leukotriene receptor 1): acts upstream of or within, IDA PMID:11226226
- Egfr (epidermal growth factor receptor): acts upstream of or within, ISO
- Epgn (epithelial mitogen): involved in, IDA (occurs in epithelial cell; part of positive regulation of epithelial cell proliferation) PMID:11278323
- Erbb2 (erb-b2 receptor tyrosine kinase 2): acts upstream of or within, ISO
- Erbb4 (erb-b2 receptor tyrosine kinase 4): involved in, IDA PMID:24218551
- Ext1 (exostosin glycosyltransferase 1): acts upstream of or within positive effect, IMP PMID:15177029
- Fcer1a (Fc receptor, IgE, high affinity I, alpha polypeptide): acts upstream of or within, IMP PMID:8252632; IDA (occurs in mast cell) PMID:9000133 | involved in, IBA
- Fcer1g (Fc receptor, IgE, high affinity I, gamma polypeptide): acts upstream of or within, IMP PMID:11911823; IMP PMID:11911824; IEP (occurs in mast cell) PMID:9000133 | involved in, IEA
- Fcgr1 (Fc receptor, IgG, high affinity I): acts upstream of or within, IMP PMID:11911823; IMP PMID:11911824; IMP PMID:9551950 | involved in, IBA
- Fcgr2b (Fc receptor, IgG, low affinity IIb): acts upstream of or within, IMP PMID:8552190 | involved in, IBA
- Fcgr3 (Fc receptor, IgG, low affinity III): acts upstream of or within, IMP PMID:8769481 | involved in, IBA
- Fgfrl1 (fibroblast growth factor receptor-like 1): acts upstream of or within, ISA PMID:11418238
- Fyn (Fyn proto-oncogene, Src family tyrosine kinase): acts upstream of or within, IDA (occurs in monocyte) PMID:9177270
- Gas6 (growth arrest specific 6): involved in, IBA; IEA; ISO
- Glmn (glomulin, FKBP associated protein): acts upstream of or within, ISO
- Gpha2 (glycoprotein hormone alpha 2): involved in, IBA; IEA; ISO
- Hax1 (HCLS1 associated X-1): acts upstream of or within, TAS PMID:9058808
- Hs1bp3 (HCLS1 binding protein 3): acts upstream of or within, TAS PMID:10590261
- Il12b (interleukin 12b): acts upstream of or within, IDA PMID:12871593
- Itgal (integrin alpha L): acts upstream of or within, IDA (occurs in B cell) PMID:8117278
- Itpkb (inositol 1,4,5-trisphosphate 3-kinase B): acts upstream of or within, IMP PMID:15064401
- Jmjd6 (jumonji domain containing 6): acts upstream of or within, IDA PMID:10811223
- Khdrbs1 (KH domain containing, RNA binding, signal transduction associated 1): involved in, IDA PMID:7799925; ISO; IEA
- Klrg1 (killer cell lectin-like receptor subfamily G, member 1): acts upstream of or within, TAS PMID:9862665
- L1cam (L1 cell adhesion molecule): acts upstream of or within, IDA (occurs in CNS neuron (sensu Vertebrata)) PMID:7613634
- Lag3 (lymphocyte-activation gene 3): acts upstream of or within, IDA (occurs in T cell) PMID:12421911 | involved in, IDA PMID:12209638; IDA PMID:30580966; IBA
- Lama1 (laminin, alpha 1): acts upstream of or within, IDA PMID:11827968
- Lck (lck proto-oncogene, Src family tyrosine kinase): acts upstream of or within, IDA (occurs in monocyte) PMID:9177270
- Mchr1 (melanin-concentrating hormone receptor 1): involved in, ISO; IEA
- Mrgpra3 (MAS-related GPR, member A3): involved in, IMP PMID:20004959
- Ms4a2 (membrane-spanning 4-domains, subfamily A, member 2): acts upstream of or within, IDA (occurs in mast cell) PMID:9000133 | involved in, IBA
- Myd88 (myeloid differentiation primary response gene 88): acts upstream of or within, IMP PMID:12719478
- Ncam1 (neural cell adhesion molecule 1): acts upstream of or within, IDA (occurs in CNS neuron (sensu Vertebrata)) PMID:7613634
- Npr1 (natriuretic peptide receptor 1): involved in, ISO; IEA
- Nrg2 (neuregulin 2): involved in, IDA PMID:9168115
- Osmr (oncostatin M receptor): acts upstream of or within, TAS PMID:9920829
- Ostn (osteocrin): acts upstream of or within, IDA PMID:17951249
- P2rx5 (purinergic receptor P2X, ligand-gated ion channel, 5): acts upstream of or within, TAS PMID:11404011
- P2rx7 (purinergic receptor P2X, ligand-gated ion channel, 7): involved in, IBA; ISO
- Pecam1 (platelet/endothelial cell adhesion molecule 1): involved in, IBA; IEA; ISO
- Pik3cd (phosphatidylinositol-4,5-bisphosphate 3-kinase catalytic subunit delta): acts upstream of or within, IMP PMID:12235209 | involved in, IEA
- Plxna2 (plexin A2): acts upstream of or within, IDA PMID:18327254
- Rtn4r (reticulon 4 receptor): involved in, ISS; ISO
- Rtn4rl2 (reticulon 4 receptor-like 2): involved in, ISS; ISO
- Sema6a (sema domain, transmembrane domain (TM), and cytoplasmic domain, (semaphorin) 6A): acts upstream of or within, IDA PMID:18327254
- Spn (sialophorin): acts upstream of or within, IDA (occurs in T cell) PMID:7790813 | involved in, IBA
- Syk (spleen tyrosine kinase): acts upstream of or within, IMP (occurs in mast cell) PMID:9000133; IDA PMID:9099676
- Tirap (toll-interleukin 1 receptor (TIR) domain-containing adaptor protein): acts upstream of or within, IPI with UniProtKB:O00206 PMID:11526399; ISO PMID:11544529
- Tnfrsf1a (tumor necrosis factor receptor superfamily, member 1a): acts upstream of or within, IMP PMID:9551933
- Tnfrsf1b (tumor necrosis factor receptor superfamily, member 1b): acts upstream of or within, IMP PMID:9551933
- Trpa1 (transient receptor potential cation channel, subfamily A, member 1): involved in, IMP (has input (E)-cinnamaldehyde; part of cellular response to food) PMID:25605129
- Tspan12 (tetraspanin 12): involved in, IMP PMID:19837033

Genes annotated directly: involved in, IEA (86):
- Vipr1 (vasoactive intestinal peptide receptor 1)
- Adgrb1 (adhesion G protein-coupled receptor B1)
- Adgrf5 (adhesion G protein-coupled receptor F5)
- Tyrobp (TYRO protein tyrosine kinase binding protein)
- Sema3f (sema domain, immunoglobulin domain (Ig), short basic domain, secreted, (semaphorin) 3F)
- Cbl (Cbl proto-oncogene)
- Vav1 (vav guanine nucleotide exchange factor 1)
- Adgrl3 (adhesion G protein-coupled receptor L3)
- Adgrf3 (adhesion G protein-coupled receptor F3)
- Calcr (calcitonin receptor)
- Pirb (paired Ig-like receptor B)
- Vipr2 (vasoactive intestinal peptide receptor 2)
- Thy1 (thymus cell antigen 1, theta)
- Crhr2 (corticotropin releasing hormone receptor 2)
- Il27ra (interleukin 27 receptor, alpha)
- Fzd9 (frizzled class receptor 9)
- Gipr (gastric inhibitory polypeptide receptor)
- Adgre5 (adhesion G protein-coupled receptor E5)
- Sema3c (sema domain, immunoglobulin domain (Ig), short basic domain, secreted, (semaphorin) 3C)
- Adgrv1 (adhesion G protein-coupled receptor V1)
- Smo (smoothened, frizzled class receptor)
- Pira2 (paired-Ig-like receptor A2)
- Fzd8 (frizzled class receptor 8)
- Glp1r (glucagon-like peptide 1 receptor)
- Adgrl4 (adhesion G protein-coupled receptor L4)
- Adgrg2 (adhesion G protein-coupled receptor G2)
- Adgrg4 (adhesion G protein-coupled receptor G4)
- Fzd10 (frizzled class receptor 10)
- Adgrb3 (adhesion G protein-coupled receptor B3)
- Lair1 (leukocyte-associated Ig-like receptor 1)
- Vav3 (vav guanine nucleotide exchange factor 3)
- Adgrf2 (adhesion G protein-coupled receptor F2)
- Adgrf1 (adhesion G protein-coupled receptor F1)
- Celsr2 (cadherin, EGF LAG seven-pass G-type receptor 2)
- Map3k1 (mitogen-activated protein kinase kinase kinase 1)
- Cblb (Cbl proto-oncogene b)
- Fzd4 (frizzled class receptor 4)
- Ticam1 (TIR domain containing adaptor molecule 1)
- Adgrg3 (adhesion G protein-coupled receptor G3)
- Gpr157 (G protein-coupled receptor 157)
- Adgrg1 (adhesion G protein-coupled receptor G1)
- Pira12 (paired-Ig-like receptor A12)
- Fzd7 (frizzled class receptor 7)
- Map2k4 (mitogen-activated protein kinase kinase 4)
- Cd79a (CD79A antigen (immunoglobulin-associated alpha))
- Rnf31 (ring finger protein 31)
- Cblc (Cbl proto-oncogene c)
- Appl2 (adaptor protein, phosphotyrosine interaction, PH domain and leucine zipper containing 2)
- Flt3 (FMS-like tyrosine kinase 3)
- Sema4c (sema domain, immunoglobulin domain (Ig), transmembrane domain (TM) and short cytoplasmic domain, (semaphorin) 4C)
- Calcrl (calcitonin receptor-like)
- Adgrg5 (adhesion G protein-coupled receptor G5)
- Crhr1 (corticotropin releasing hormone receptor 1)
- Adgrl2 (adhesion G protein-coupled receptor L2)
- Sema4g (sema domain, immunoglobulin domain (Ig), transmembrane domain (TM) and short cytoplasmic domain, (semaphorin) 4G)
- Glp2r (glucagon-like peptide 2 receptor)
- Adgre4 (adhesion G protein-coupled receptor E4)
- Taar5 (trace amine-associated receptor 5)
- Itgb8 (integrin beta 8)
- Adgrl1 (adhesion G protein-coupled receptor L1)
- Gcgr (glucagon receptor)
- Adgrf4 (adhesion G protein-coupled receptor F4)
- Celsr3 (cadherin, EGF LAG seven-pass G-type receptor 3)
- Adcyap1r1 (adenylate cyclase activating polypeptide 1 receptor 1)
- Mlkl (mixed lineage kinase domain-like)
- Pth1r (parathyroid hormone 1 receptor)
- Fzd5 (frizzled class receptor 5)
- Ghrhr (growth hormone releasing hormone receptor)
- Il1a (interleukin 1 alpha)
- Pira13 (paired-Ig-like receptor A13)
- Adgrb2 (adhesion G protein-coupled receptor B2)
- Spg21 (SPG21, maspardin)
- Sctr (secretin receptor)
- Adgre1 (adhesion G protein-coupled receptor E1)
- Fzd2 (frizzled class receptor 2)
- Pth2r (parathyroid hormone 2 receptor)
- Adgrd1 (adhesion G protein-coupled receptor D1)
- Cd79b (CD79B antigen)
- Celsr1 (cadherin, EGF LAG seven-pass G-type receptor 1)
- Lrrk2 (leucine-rich repeat kinase 2)
- Lilra6 (leukocyte immunoglobulin-like receptor, subfamily A (with TM domain), member 6)
- Fzd1 (frizzled class receptor 1)
- Lilra5 (leukocyte immunoglobulin-like receptor, subfamily A (with TM domain), member 5)
- Fzd3 (frizzled class receptor 3)
- Adgrg7 (adhesion G protein-coupled receptor G7)
- Fzd6 (frizzled class receptor 6)

Genes annotated directly: involved in, ISO (9):
Agrn, Agt, Anxa1, Cxcl13, Dag1, Fpr2, Pdk1, Prkcz, Tek

Genes annotated directly: involved in, IBA (76):
6030468B19Rik, Cd40lg, Fcgr4, Fcrl5, Fcrl6, Fcrla, Fcrlb, Il1r2, Il1rapl1, Il1rapl2, Il1rl2, Lta, Ltb, Mapk1, Mapk3, Ms4a1, Ms4a10, Ms4a12, Ms4a13, Ms4a14, Ms4a15, Ms4a18, Ms4a6b, Ms4a6c, Ms4a6d,
Ms4a7, Ms4a8a, Prl, Prl2a1, Prl2b1, Prl2c1, Prl2c2, Prl2c3, Prl2c5, Prl3b1, Prl3c1, Prl3d1, Prl3d2, Prl4a1, Prl5a1, Prl6a1, Prl7a1, Prl7a2, Prl7b1, Prl7c1, Prl7d1, Prl8a6, Prl8a8, Prl8a9, Sigirr,
Tnfsf10, Tnfsf11, Tnfsf14, Tnfsf15, Traf3, Traf4, Traf5, Trbv12-1, Trbv12-2, Trbv13-1, Trbv13-2, Trbv13-3, Trbv14, Trbv15, Trbv16, Trbv17, Trbv19, Trbv2, Trbv20, Trbv21, Trbv23, Trbv26, Trbv3, Trbv30, Trbv4,
Trbv5

Genes annotated directly: involved in, ISS; IEA; ISO (5):
- Nup62 (nucleoporin 62)
- Pkd2 (polycystin 2, transient receptor potential cation channel)
- Ptk2b (PTK2 protein tyrosine kinase 2 beta)
- Tgfa (transforming growth factor alpha)
- Tshr (thyroid stimulating hormone receptor)

Genes annotated directly: involved in, IEA; ISO (17):
Cdh5, Cd247, Trf, Edn3, Cxcr2, Pkd1, Mif, Arrb1, Mrgpre, F2, Cxcr1, Hfe, Cd274, Tfrc, Cxcr3, Edn1, Agtr2

Genes annotated directly: involved in, IEA; IBA (4):
- Adgra1 (adhesion G protein-coupled receptor A1)
- Adgra2 (adhesion G protein-coupled receptor A2)
- Adgra3 (adhesion G protein-coupled receptor A3)
- Cd3d (CD3 antigen, delta polypeptide)

GO term: cell surface receptor signaling pathway
The series of molecular signals initiated by an extracellular ligand binding to a receptor located on the cell surface. The pathway ends with regulation of a downstream cellular process, e.g. transcription.
Identifier: GO:0007166
Synonyms: cell surface receptor linked signal transduction; cell surface receptor linked signaling pathway; cell surface receptor linked signalling pathway
Parent terms: is a signal transduction
Child terms with annotated genes: immune response-regulating cell surface receptor signaling pathway (277); enzyme-linked receptor protein signaling pathway (666); glutamate receptor signaling pathway (56); Notch signaling pathway (114); smoothened signaling pathway (100); integrin-mediated signaling pathway (86); Toll signaling pathway (7); Wnt signaling pathway (173); cytokine-mediated signaling pathway (437); CD40 signaling pathway (10); lipopolysaccharide-mediated signaling pathway (47); positive regulation of integrin activation by cell surface receptor linked signal transduction (2); Roundabout signaling pathway (7); purinergic nucleotide receptor signaling pathway (27); Fas signaling pathway (3); netrin-activated signaling pathway (9); reelin-mediated signaling pathway (12); apolipoprotein A-I-mediated signaling pathway (5); collagen-activated signaling pathway (17); neurotrophin signaling pathway (30); adenylate cyclase-activating G protein-coupled bile acid receptor signaling pathway (17); neuropilin signaling pathway (4); urokinase plasminogen activator signaling pathway (3); cell surface receptor signaling pathway involved in heart development (1); semaphorin-plexin signaling pathway (47); extrinsic apoptotic signaling pathway (106); cell surface receptor signaling pathway via STAT (83); chemical synaptic transmission, postsynaptic (81); Norrin signaling pathway (5); CD27 signaling pathway (5)
